GO term: GATOR2 complex
Species: Gallus gallus
Database: Gene Ontology annotations
Description: A multiprotein subcomplex of the GATOR complex that regulates TORC1 signaling by interacting with the Rag GTPase. In human, this complex consists of WDR24, WDR59, MIOS, SEH1L, and SEC13. In S. cerevisiae, this complex is referred to as SEACAT and contains the Sea2p, Sea3p, Sea4p, Seh1p, Sec13p proteins.
Identifier: GO:0061700
Synonyms: SEACAT complex
Parent terms: is a protein-containing complex; part of Seh1-associated complex
Aspect: cellular component
Evidence codes: IBA biological aspect of ancestor; IEA electronic annotation; ISS sequence or structural similarity

Genes annotated directly (5):
- SEH1L (SEH1 like nucleoporin): part of, IEA
- WDR24 (WD repeat domain 24): part of, IBA; IEA; ISS
- SESN2 (sestrin 2): part of, IEA
- MIOS (meiosis regulator for oocyte development): part of, IEA
- WDR59 (WD repeat domain 59): part of, IEA; ISS

Genes annotated directly: colocalizes with, IEA (4):
- GATSL3 (GATS protein like 3)
- SESN1 (sestrin 1)
- SESN3 (sestrin 3)
- SZT2 (seizure threshold 2 homolog (mouse))
